Organism: Rattus norvegicus
Source: Rat Genome Database disease ontology annotations
Evidence codes: IEP expression pattern; ISO sequence orthology

Genes annotated directly (23):
- Ace2 (angiotensin converting enzyme 2): treatment, IEP PMID:33364953
- Acp5 (acid phosphatase 5, tartrate resistant): treatment, IEP PMID:33364953
- Agtr1a (angiotensin II receptor, type 1a): treatment, IEP PMID:33364953
- Agtr2 (angiotensin II receptor, type 2): treatment, IEP PMID:33364953
- Alpl (alkaline phosphatase, biomineralization associated): ISO from CTD PMID:20630305 | treatment, IEP PMID:33364953
- Ccr2 (C-C motif chemokine receptor 2): ISO PMID:21241302
- Ctsk (cathepsin K): treatment, IEP PMID:33364953
- Cxcl3 (C-X-C motif chemokine ligand 3): treatment, IEP PMID:33364953
- Il10 (interleukin 10): treatment, IEP PMID:26270535; IEP PMID:33364953
- Il1b (interleukin 1 beta): treatment, IEP PMID:33364953
- Il6 (interleukin 6): treatment, IEP PMID:33364953
- Itgav (integrin subunit alpha V): treatment, IEP PMID:33364953
- Mas1 (MAS1 proto-oncogene, G protein-coupled receptor): treatment, IEP PMID:33364953
- Mmp2 (matrix metallopeptidase 2): treatment, IEP PMID:33364953
- Mmp9 (matrix metallopeptidase 9): treatment, IEP PMID:33364953
- Oscar (osteoclast associated Ig-like receptor): treatment, IEP PMID:33364953
- Parp1 (poly (ADP-ribose) polymerase 1): ISO PMID:14630900
- Pparg (peroxisome proliferator-activated receptor gamma): treatment, IEP PMID:33364953
- Tnf (tumor necrosis factor): treatment, IEP PMID:26270535; IEP PMID:33364953
- Tnfrsf11a (TNF receptor superfamily member 11A): treatment, IEP PMID:33364953
- Tnfrsf11b (TNF receptor superfamily member 11B): treatment, IEP PMID:33364953
- Tnfsf11 (TNF superfamily member 11): ISO from CTD PMID:19249596 | treatment, IEP PMID:33364953
- Vtn (vitronectin): treatment, IEP PMID:33364953

Disease: Alveolar Bone Loss
Resorption or wasting of the tooth-supporting bone (ALVEOLAR PROCESS) in the MAXILLA or MANDIBLE.
Identifier: DOID:9000927
Synonyms: Alveolar Bone Atrophies; Alveolar Bone Atrophy; Alveolar Bone Losses; Alveolar Process Atrophies; Alveolar Process Atrophy; Alveolar Resorption
Parent terms: is a bone resorption disease; is a Periodontal Atrophy
